PTGER3 (Homo sapiens): relations recorded in curated interaction databases

PTGER3 interacts with ACVR2A (IntAct/BioGRID) [PMID 26186194, 28514442, 33961781]; ACVR2B (IntAct/BioGRID) [PMID 26186194, 28514442, 33961781]; ADAMTSL4 (IntAct/BioGRID) [PMID 25416956]; ANKRD13D (IntAct/BioGRID) [PMID 26186194, 28514442, 33961781]; AP3B1 (BioGRID) [PMID 26186194]; ARL10 (IntAct/BioGRID) [PMID 26186194, 28514442, 33961781]; ARMCX3 (BioGRID) [PMID 26186194]; ATP2B4 (IntAct/BioGRID) [PMID 26186194, 28514442, 33961781]; BMPR1A (IntAct/BioGRID) [PMID 26186194, 28514442, 33961781]; C2CD5 (IntAct/BioGRID) [PMID 26186194, 28514442, 33961781]; CAND2 (IntAct/BioGRID) [PMID 26186194, 28514442, 33961781]; CCDC33 (BioGRID) [PMID 25416956]; CDA (IntAct/BioGRID) [PMID 25416956]; CIP2A (BioGRID) [PMID 26186194, 33961781]; CMTM4 (IntAct/BioGRID) [PMID 26186194, 28514442]; CRELD1 (BioGRID) [PMID 26186194]; CWC22 (IntAct/BioGRID) [PMID 26186194, 28514442, 33961781]; CYP51A1 (BioGRID) [PMID 26186194]; DHRS7 (IntAct/BioGRID) [PMID 26186194, 28514442, 33961781]; DIP2A (IntAct/BioGRID) [PMID 26186194, 28514442, 33961781]; DOCK7 (IntAct/BioGRID) [PMID 26186194, 28514442, 33961781]; DYM (BioGRID) [PMID 26186194]; ECD (BioGRID) [PMID 26186194]; EFEMP2 (IntAct/BioGRID) [PMID 25416956]; EIF2B1 (IntAct/BioGRID) [PMID 26186194, 28514442, 33961781].
PTGER3 interacts with EIF2B2 (IntAct/BioGRID) [PMID 26186194, 28514442, 33961781]; EIF2B3 (IntAct/BioGRID) [PMID 26186194, 28514442, 33961781]; EIF2B4 (IntAct/BioGRID) [PMID 26186194, 28514442, 33961781]; EIF2B5 (IntAct/BioGRID) [PMID 26186194, 28514442, 33961781]; ENTREP3 (BioGRID) [PMID 26186194]; EPHX1 (IntAct/BioGRID) [PMID 26186194, 28514442]; ERBB2 (IntAct/BioGRID) [PMID 26186194, 28514442, 33961781]; EVI5L (IntAct/BioGRID) [PMID 26186194, 28514442, 33961781]; EXOC2 (BioGRID) [PMID 26186194]; FAM131B (BioGRID) [PMID 26186194]; FANCD2 (BioGRID) [PMID 26186194, 31180492]; FARP2 (IntAct/BioGRID) [PMID 26186194, 28514442, 33961781]; FIRRM (IntAct/BioGRID) [PMID 26186194, 28514442, 33961781]; FLT4 (IntAct/BioGRID) [PMID 26186194, 28514442, 33961781]; GEMIN4 (BioGRID) [PMID 26186194]; GHRL (BioGRID) [PMID 18573679]; HEATR3 (IntAct/BioGRID) [PMID 26186194, 28514442, 33961781]; HOOK2 (IntAct/BioGRID) [PMID 26186194, 28514442, 33961781]; INCA1 (IntAct/BioGRID) [PMID 25416956]; IPO11 (BioGRID) [PMID 26186194]; IPO7 (IntAct/BioGRID) [PMID 26186194, 28514442, 33961781]; IPO8 (IntAct/BioGRID) [PMID 26186194, 28514442, 33961781]; IPO9 (IntAct/BioGRID) [PMID 26186194, 28514442, 33961781]; KRT31 (IntAct/BioGRID) [PMID 25416956]; KRT38 (IntAct/BioGRID) [PMID 25416956, 29892012].
PTGER3 interacts with KRT40 (IntAct/BioGRID) [PMID 25416956]; KRTAP10-3 (BioGRID) [PMID 25416956]; KRTAP10-7 (IntAct/BioGRID) [PMID 25416956]; KRTAP10-8 (IntAct/BioGRID) [PMID 25416956]; KRTAP10-9 (IntAct/BioGRID) [PMID 25416956]; KTN1 (BioGRID) [PMID 26186194]; LGALS1 (BioGRID) [PMID 26186194]; LMBR1 (BioGRID) [PMID 26186194]; LRIG3 (BioGRID) [PMID 26186194]; LSR (BioGRID) [PMID 26186194]; MAP4K4 (BioGRID) [PMID 26186194]; MEOX2 (IntAct/BioGRID) [PMID 25416956]; MFAP3 (IntAct/BioGRID) [PMID 26186194, 28514442, 33961781]; MGAT5B (BioGRID) [PMID 25416956]; MIGA1 (IntAct/BioGRID) [PMID 26186194, 28514442, 33961781]; MKLN1 (BioGRID) [PMID 11006128]; MYADM (IntAct/BioGRID) [PMID 26186194, 28514442, 33961781]; MYC (BIND) [PMID 12808131]; NOP9 (IntAct/BioGRID) [PMID 26186194, 28514442, 33961781]; NOTCH2NLA (IntAct/BioGRID) [PMID 25416956, 31515488]; NUS1 (IntAct/BioGRID) [PMID 28514442]; OSBPL8 (IntAct/BioGRID) [PMID 26186194, 28514442, 33961781]; PBXIP1 (IntAct/BioGRID) [PMID 26186194, 28514442, 33961781]; PEX19 (BioGRID) [PMID 33961781]; PHLDB3 (BioGRID) [PMID 26186194].
PTGER3 interacts with PIK3CB (IntAct/BioGRID) [PMID 26186194, 28514442, 33961781]; PIK3R1 (BioGRID) [PMID 26186194]; PIK3R2 (IntAct/BioGRID) [PMID 26186194, 28514442, 33961781]; PKN3 (IntAct/BioGRID) [PMID 26186194, 28514442, 33961781]; PKP2 (IntAct/BioGRID) [PMID 26186194, 28514442, 33961781]; PKP4 (IntAct/BioGRID) [PMID 26186194, 28514442, 33961781]; PLCB1 (IntAct/BioGRID) [PMID 26186194, 28514442, 33961781]; PLD2 (BioGRID) [PMID 26186194]; PLEKHG4 (IntAct/BioGRID) [PMID 26186194, 28514442, 33961781]; PLEKHH3 (IntAct/BioGRID) [PMID 26186194, 28514442, 33961781]; PNN (IntAct/BioGRID) [PMID 26186194, 28514442, 33961781]; PPP1R15B (IntAct/BioGRID) [PMID 26186194, 28514442, 33961781]; PTGER1 (HPRD) [PMID 11235015]; PTPRF (BioGRID) [PMID 33961781]; RAB18 (BioGRID) [PMID 26186194]; REL (IntAct/BioGRID) [PMID 25416956]; RETSAT (BioGRID) [PMID 26186194]; RGS17 (IntAct/BioGRID) [PMID 25416956]; RGS20 (IntAct/BioGRID) [PMID 25416956, 31515488]; RHBDF2 (IntAct/BioGRID) [PMID 26186194, 28514442, 33961781]; RNPS1 (IntAct/BioGRID) [PMID 26186194, 28514442]; SAAL1 (IntAct/BioGRID) [PMID 26186194, 28514442, 33961781]; SLC39A1 (IntAct/BioGRID) [PMID 26186194, 28514442, 33961781]; SLC9A1 (IntAct/BioGRID) [PMID 26186194, 28514442, 33961781]; SMYD3 (BioGRID) [PMID 33961781].
PTGER3 interacts with SP6 (BioGRID) [PMID 33961781]; SPRY2 (IntAct/BioGRID) [PMID 25416956]; ST7 (BioGRID) [PMID 26186194]; STAG1 (BioGRID) [PMID 26186194]; TBC1D15 (BioGRID) [PMID 26186194]; TCF4 (IntAct/BioGRID) [PMID 25416956]; TMED8 (IntAct/BioGRID) [PMID 26186194, 28514442, 33961781]; TMEM94 (IntAct/BioGRID) [PMID 26186194, 28514442, 33961781]; TNPO2 (BioGRID) [PMID 26186194]; TNPO3 (IntAct/BioGRID) [PMID 26186194, 28514442, 33961781]; TRIM42 (IntAct/BioGRID) [PMID 25416956]; TUBGCP2 (IntAct/BioGRID) [PMID 26186194, 28514442, 33961781]; TYW1B (IntAct/BioGRID) [PMID 26186194, 28514442, 33961781]; UBTF (IntAct/BioGRID) [PMID 26186194, 28514442, 33961781]; USP46 (BioGRID) [PMID 26186194]; VANGL2 (BioGRID) [PMID 26186194]; VPS8 (IntAct/BioGRID) [PMID 26186194, 28514442]; XPO4 (IntAct/BioGRID) [PMID 26186194, 28514442, 33961781]; ZC3H18 (IntAct/BioGRID) [PMID 26186194, 28514442, 33961781].